Phenotype: cell cycle progression in M phase: arrested
Species: Saccharomyces cerevisiae S288C
Database: Saccharomyces Genome Database phenotype annotations
Description: Progression of cells through the M phase of the mitotic cell cycle, the phase in which mitosis occurs.

Genes whose perturbation gives this phenotype (26):
- NDD1 (Ndd1p): repressible, classical genetics, arrest with a 2N DNA content suggesting an essential function in some aspect of nuclear division PMID:10207056
- PAC2 (Pac2p): overexpression, classical genetics, undivided nucleus is located in one cell body or in the bud neck PMID:18617996
- ORC5 (origin recognition complex subunit 5): conditional, classical genetics, elevated temperature (37°C), asynchronous cultures arrest in early M phase with 2C DNA content and fully replicated DNA PMID:9497294
- STU2 (Stu2p): repressible, classical genetics, 74% of cells arrest with a large bud with replicated but unsegregated chromosomes; >80% of cells con PMID:11553724
- MPS2 (Mps2p): conditional, classical genetics, elevated temperature (37°C), arrest in mitosis with 79% large-budded cells, compared to 58% at permissive temperature and 54% in  PMID:16923827
- CDC20 (ubiquitin-protein transferase activating protein CDC20): conditional, classical genetics, elevated temperature (37°C) PMID:9560388
- PCC1 (chromatin DNA-binding EKC/KEOPS complex subunit PCC1): conditional, classical genetics, elevated temperature (37°C), defect in exit from mitosis or cytokinesis; one of two cell cycle defects exhibited by the pcc1-4 mu PMID:16874308
- CLB1 (B-type cyclin CLB1): overexpression, classical genetics, arrest as both budded and unbudded cells with extended lobed nuclei, and elongated spindles PMID:1849458; overexpression, classical genetics, cdc28 block release, uniform mitotic arrest PMID:1849458
- EPL1 (Epl1p): repressible, classical genetics PMID:12782659
- GLC7 (type 1 serine/threonine-protein phosphatase catalytic subunit GLC7): conditional, classical genetics, elevated temperature (37°C), large, dumbbell-shaped cells arrest with the nucleus stretched across the neck of the bud, with shor PMID:7791785
- CDH1 (Cdh1p): overexpression, classical genetics, arrest with elongated bud, lacking bipolar mitotic spindle PMID:9334304
- MPS1 (serine/threonine/tyrosine protein kinase MPS1): overexpression, classical genetics, arrest in mitosis as large-budded cells with a G2 DNA content and short bipolar metaphase spindles,  PMID:8688079
- ESS1 (peptidylprolyl isomerase ESS1): conditional, classical genetics, elevated temperature (37°C), mitotic arrest and nuclear fragmentation within 4-8 hours PMID:10899126; repressible, classical genetics PMID:8606777
- MOB1 (Mob1p): conditional, classical genetics, elevated temperature (37°C), arrest in late nuclear division as large-budded cells with 2N DNA content, separated chromatin and a PMID:9436989
- CDC48 (AAA family ATPase CDC48): conditional, classical genetics, elevated temperature (37°C), largely arrested at mitosis (2N DNA content) PMID:21526151
- TUB4 (gamma-tubulin): conditional, classical genetics, elevated temperature (37°C) PMID:8707827; repressible, classical genetics, arrest with 2N DNA content, large bud, and single nucleus PMID:8557744
- ALK2 (protein kinase ALK2): overexpression, classical genetics, cells accumulate with 2C DNA content, and short thick spindles PMID:16855400
- NIP100 (Nip100p): overexpression, classical genetics, undivided nucleus is located in one cell body or in the bud neck PMID:18617996
- MCM1 (transcription factor MCM1): conditional, classical genetics, elevated temperature (37°C), 89% arrest with large, elongated buds, a single, undivided nucleus in or near the neck, and close to PMID:1421579
- ORC1 (origin recognition complex subunit 1): conditional, classical genetics, semi-permissive temperature (33°C) | alpha-factor block rele, incomplete DNA replication (FACS) leading to accumulation of large-budded cells with pre-anaphase sp PMID:16716188
- BRR6 (Brr6p): conditional, classical genetics, elevated temperature (37°C), cells arrest in mitosis with 2N DNA content after a 4 hour shift PMID:34549174
- RFA1 (replication factor A subunit protein RFA1): overexpression, classical genetics, undivided nucleus is located in one cell body or in the bud neck PMID:18617996
- BIM1 (microtubule-binding protein BIM1): overexpression, classical genetics, arrest as large budded cells with an undivided nucleus, no spindle and occasional extranuclear micro PMID:9398684
- MPS3 (Mps3p): conditional, classical genetics, elevated temperature (37°C), mitotic arrest; 67% large-budded and 9% small-budded compared to 37% large-budded and 22% small-budd PMID:12493774; conditional, classical genetics, elevated temperature (37°C), arrest in mitosis with 87% large-budded cells, compared to 55% at permissive temperature and 47% in  PMID:16923827; conditional, classical genetics, elevated temperature (37°C), arrest in mitosis with 90% large-budded cells, compared to 53% at permissive temperature and 47% in  PMID:16923827; 6 more
- CDC31 (centrin): conditional, classical genetics, elevated temperature (36°C), cells arrest during nuclear division as swollen doublets PMID:7028565
- BBP1 (Bbp1p): dominant negative, classical genetics, drastic arrest with a large-budded morphology; >90% of cells have one nucleus in the mother cell; da PMID:14767068
